Relations of Homo sapiens RPS18P12 in curated interaction databases, through Pathway Commons

RPS18P12 interacts with EWSR1 (BioGRID) [PMID 24999758].